# caudate nucleus development

Organism: Mus musculus
Source: Gene Ontology annotations
Aspect: biological process
Evidence codes: IEA electronic annotation; ISO sequence orthology; ISS sequence or structural similarity

The progression of the caudate nucleus over time from its initial formation until its mature state. The caudate nucleus is the C-shaped structures of the striatum containing input neurons involved with control of voluntary movement in the brain.

Genes annotated directly (1):
- Foxp2 (forkhead box P2): involved in, ISS; IEA; ISO

Identifier: GO:0021757
Parent terms: is a neural nucleus development; part of striatum development
